Organism: Mus musculus
Source: MSigDB 2026.2.Mm, GO biological process

Members (14):
- Crb2 (crumbs family member 2)
- Foxa2 (forkhead box A2)
- Hnf4a (hepatic nuclear factor 4, alpha)
- Lhx1 (LIM homeobox protein 1)
- Nodal (nodal growth differentiation factor)
- Osr1 (odd-skipped related transcription factor 1)
- Osr2 (odd-skipped related 2)
- Otx2 (orthodenticle homeobox 2)
- Poglut1 (protein O-glucosyltransferase 1)
- Rack1 (receptor for activated C kinase 1)
- Scx (scleraxis scleraxis bHLH transcription factor)
- Tenm4 (teneurin transmembrane protein 4)
- Tgif1 (TGFB-induced factor homeobox 1)
- Tgif2 (TGFB-induced factor homeobox 2)

Set: GOBP_REGULATION_OF_GASTRULATION
regulation of gastrulation
Exact source: GO:0010470
